GO term: homocysteine metabolic process
Species: Gallus gallus
Database: Gene Ontology annotations
Description: The chemical reactions and pathways involving homocysteine, the amino acid alpha-amino-gamma-mercaptobutanoic acid. Homocysteine is an important intermediate in the metabolic reactions of its S-methyl derivative, methionine.
Identifier: GO:0050667
Synonyms: Hcy metabolic process; Hcy metabolism; homocysteine metabolism
Parent terms: is a sulfur amino acid metabolic process; is a non-proteinogenic amino acid metabolic process
Child terms with annotated genes: transsulfuration (2); L-methionine cycle (7); L-homocysteine catabolic process (3)
Aspect: biological process
Evidence codes: IBA biological aspect of ancestor; IEA electronic annotation

Genes annotated directly (1):
- MTRR (5-methyltetrahydrofolate-homocysteine methyltransferase reductase): involved in, IBA; IEA

Genes annotated directly: involved in, IEA (4):
BPHL, CBS, CYLY, DPEP1

Further genes annotated to more specific terms (10):
ADI1, AHCY, AHCYL1, AHCYL2, APIP, BLMH, CTH, ENOPH1, MRI1, MTHFD1
